Organism: Homo sapiens
Source: Enrichr library Rummagene kinases
Set type: gene sets mined from supplementary tables of open-access papers
Resource: https://rummagene.com/

Genes (39):
- PLK1 (polo like kinase 1)
- MCM10 (minichromosome maintenance 10 replication initiation factor)
- RHOA (ras homolog family member A)
- TUBB (tubulin beta class I)
- PBK (PDZ binding kinase)
- NCAPG (non-SMC condensin I complex subunit G)
- TP53 (tumor protein p53)
- UBA52 (ubiquitin A-52 residue ribosomal protein fusion product 1)
- SCFD1 (sec1 family domain containing 1)
- CHEK1 (checkpoint kinase 1)
- CCNB2 (cyclin B2)
- POLR2C (RNA polymerase II subunit C)
- ARFRP1 (ARF related protein 1)
- BUB1 (BUB1 mitotic checkpoint serine/threonine kinase)
- BRCA1 (BRCA1 DNA repair associated)
- CDC20 (cell division cycle 20)
- MCM3 (minichromosome maintenance complex component 3)
- CDH1 (cadherin 1)
- CCNB1 (cyclin B1)
- CDC45 (cell division cycle 45)
- CENPF (centromere protein F)
- STX16 (syntaxin 16)
- TPX2 (TPX2 microtubule nucleation factor)
- NDC80 (NDC80 kinetochore complex component)
- MCM2 (minichromosome maintenance complex component 2)
- MAPK1 (mitogen-activated protein kinase 1)
- GOLGA4 (golgin A4)
- H2AC20 (H2A clustered histone 20)
- KIF11 (kinesin family member 11)
- BIRC5 (baculoviral IAP repeat containing 5)
- STX17 (syntaxin 17)
- TTK (TTK protein kinase)
- SNAP29 (synaptosome associated protein 29)
- CDC6 (cell division cycle 6)
- MAD2L1 (mitotic arrest deficient 2 like 1)
- CCNA2 (cyclin A2)
- AURKB (aurora kinase B)
- UBE2C (ubiquitin conjugating enzyme E2 C)
- GSK3B (glycogen synthase kinase 3 beta)

Set: PMC9077660-AJMB-14-137.nxml--CDK1 CDK1
Study: PMC9077660
